Pathway: Ibuprofen Metabolism Pathway
Species: Rattus norvegicus
Database: PathWhiz, Enrichment Map gene sets
Identifier: PW000566
Note: members projected from human orthologs

Genes (18):
- Pdia4 (protein disulfide isomerase family A, member 4)
- Pdia6 (protein disulfide isomerase family A, member 6)
- Ugt2b1 (UDP glucuronosyltransferase 2 family, polypeptide B1)
- Ugt1a9 (UDP glucuronosyltransferase family 1 member A9)
- Slc22a8 (solute carrier family 22 member 8)
- Ptgs1 (prostaglandin-endoperoxide synthase 1)
- Hyou1 (hypoxia up-regulated 1)
- Dnajb11 (DnaJ heat shock protein family (Hsp40) member B11)
- Ugt1a1 (UDP glucuronosyltransferase family 1 member A1)
- Erp29 (endoplasmic reticulum protein 29)
- Hspa5 (heat shock protein family A (Hsp70) member 5)
- Slc22a6 (solute carrier family 22 member 6)
- Pdia2 (protein disulfide isomerase family A, member 2)
- Ptgs2 (prostaglandin-endoperoxide synthase 2)
- Ugt1a2 (UDP glucuronosyltransferase 1 family, polypeptide A2)
- Sdf2l1 (stromal cell-derived factor 2-like 1)
- Ugt2b7 (UDP glucuronosyltransferase family 2 member B7)
- Cyp2c11 (cytochrome P450, subfamily 2, polypeptide 11)
